Disease: Amyloid Plaques
Species: Homo sapiens
Database: Rat Genome Database disease ontology annotations
Description: Accumulations of extracellularly deposited AMYLOID FIBRILS within tissues.
Identifier: DOID:9005832
Synonyms: Amyloid Deposit; amyloid deposits; amyloid plaque; Neuritic Plaque; Neuritic Plaques; Senile Plaque
Parent terms: is a Anatomical Pathological Conditions
Evidence codes: EXP inferred from experiment; ISO sequence orthology

Genes annotated directly (5):
- BDNF (brain derived neurotrophic factor): ISO PMID:15014117
- PSEN1 (presenilin 1): EXP from CTD PMID:33096116
- BCHE (butyrylcholinesterase): ISO PMID:22157615
- MAOB (monoamine oxidase B): EXP from CTD PMID:7816197
- APP (amyloid beta precursor protein): EXP from CTD PMID:19818510
